# RO5036558-000

Organism: Homo sapiens
Source: Probes & Drugs

Targets (8):
- MAPK10 (mitogen-activated protein kinase 10): inhibitor; biochemical pActivity 7.15
- MAPK11 (mitogen-activated protein kinase 11): inhibitor; biochemical pActivity 5.86
- MAPK14 (mitogen-activated protein kinase 14): inhibitor; biochemical pActivity 7.6
- MAPK8 (mitogen-activated protein kinase 8): inhibitor; biochemical pActivity 6.24
- MAPK9 (mitogen-activated protein kinase 9): inhibitor; biochemical pActivity 6.9
- MAPKAPK2 (MAPK activated protein kinase 2): inhibitor; biochemical pActivity 7.39
- NLK (nemo like kinase): inhibitor; biochemical pActivity 6.87
- PIP4K2C (phosphatidylinositol-5-phosphate 4-kinase type 2 gamma): inhibitor; biochemical pActivity 5.86
